Organism: Homo sapiens
Source: Enrichr library ProteomicsDB 2020
Set type: proteins with high abundance in a cell line or tissue by mass spectrometry
Resource: https://www.proteomicsdb.org/

Genes (453):
SLC35B3 NFU1 GSTK1 CA12 GPATCH2 PLCB3 CHMP4B DDC HMGCS2 BCOR TOMM34 MLYCD PCBD1 PIK3C2B ZKSCAN1 KDM5C TSC22D1 PPIP5K1 HIBCH RBM47 SUCLG2 ACY1 LRRC1 ACSL5 SLC12A2
GCC2 EMC9 TJP2 MAL2 MRM1 TTC21B ALDOC BTD GTF2IRD1 PPA2 ATP1B1 PTRH1 ABCB1 ACSF2 MED25 SPHK2 RGL2 EMD CRYL1 DYNC1I1 ARMC10 MZT2B DNAJC5 ZBTB2 DLG3
ERP44 ST14 GTPBP10 NHSL3 RASSF7 PGK1 ATP8B1 TRIAP1 SFXN4 BPHL DNAJC25 TMT1B ATP12A TPCN1 EFNB1 NDUFAF6 NDUFAB1 ESD ENTPD6 NIPA1 GLOD4 EXOC6 TGFBR1 LYST NUDT8
FAM50A GALNT12 LDAF1 GALM CAPN15 HECA SAP30L TP53 ETFB VMA21 DHRS3 MT-ND6 CLDN4 ACSS1 SEMA4B TMUB2 ACADS TST CDH1 FERMT1 SPRYD7 COXFA4L3 P4HA1 CHFR AGPAT2
PLXNA2 CISD3 FARP2 MCCC1 TRPM4 AK2 GALK2 AGR2 COQ7 KRTCAP3 P2RX4 HMGB1 DDR1 UQCRC1 CLMN ARF5 LCLAT1 CPS1 LGALS4 ASS1 SFXN5 FAAP100 TTC38 FBP2 HPDL
STK39 MKRN1 ACP3 NDEL1 KHK FXYD3 TCF7L2 EPS8L3 ALDH1B1 CMTM4 WASL SYNGR2 C1orf116 HDHD3 PHF21A ARSL CHDH WNK2 HDAC8 CYC1 RSBN1L ATP9A TNRC18 COX4I1 CMPK1
IRF6 ABHD14B FBXO11 FCHO2 TNRC6C PDXDC1 ARFIP1 KDM6A REEP6 DCTPP1 PNPO LAD1 AKAP1 POLI NBEAL1 KIAA1191 SHMT1 EPCAM SLC25A24 UGT1A6 PSME1 PFKFB3 SREBF2 ACADVL MYO7B
MBOAT1 TUFM ADD3 TRERF1 CSPP1 YBX2 FBXO21 PNMA2 LRRC57 VIL1 MYO1D WIPF2 SACK1B CES2 PPP1R1B CKMT1B AUH USH1C PLEKHA6 CHMP4C PLS1 MRPS25 EXPH5 TCEA3 IRF2BP2
HADH SFT2D3 ERO1A SPR TYW1 DBI DENND4C FAM120A MYO15B UQCRFS1 SENP6 AXIN1 ALDH2 SRI EPC1 GOLM1 LIMA1 TMEM120A GRHPR ACSS2 LGALS3 ARHGAP32 VPS54 HMOX2 AKR1D1
PAK1 FH REPIN1 ELF3 LETMD1 BIRC2 AK3 MUC13 NDRG1 RMDN2 ETFA CNNM3 ANPEP RPS6KA3 QSOX1 SIAE CPT1A TMCO6 TMEM168 DHRSX SERPINB6 TOM1L1 GAB1 SORD SLC9A8
PRR15 NPEPL1 CD99L2 MAGI3 ELMO3 S100A14 MAPRE3 PCK2 HSDL2 STK25 GALNT4 IRAK1 TRIM2 SELENBP1 EPHA1 MRPL12 PEBP1 NUTF2 TYW5 ARHGEF5 EIF5A2 CHCHD4 DPP7 AKR7A3 FITM2
REST BROX GPA33 ABCC3 TRUB1 RAVER2 SUCLG1 PHYH KIF1C MTFMT POF1B CCDC28A ARHGEF10L TPD52 RPP14 FBXL15 CDC50B BARD1 PRDX5 ENOSF1 ASL NDRG2 PRKAB1 SCLY PXMP2
NME6 NEDD4 TMEM87A TNK1 MYO1A CDK16 NHLRC3 HSPE1 TPPP OSBPL1A NANS ARID5B PKP2 FCER1G ITGB8 TARS2 CMC2 PHF12 SACK1G TSPAN8 MARVELD3 TMEM135 TMCC1 ZNF511 CHCHD1
CAT SLC16A3 ASB9 TRMT13 CLDN3 TLE1 TTC19 VGLL4 PRR15L MARS2 AKR1C3 NUDT15 TMLHE IBA57 SCIN SPINT1 CA9 MRPS33 TMEM102 HNF4A TBX3 PDZD11 EML4 GORAB ACP1
NAAA KLC4 ING3 DLD KRT20 CYCS ETHE1 SLCO4A1 GSKIP ACO1 GSTP1 GIPC2 CDH17 SLC67A1 BPNT1 ADAP1 NEO1 EPB41L1 MRPL16 AGMAT NDUFS7 ZFP36L2 PCCA GALC TXN
IDH1 MRPL42 FABP1 PTGR1 PSMB4 ECHS1 TSEN54 RIN2 EXOC3 GSS COQ5 RNF220 SDCBP2 PBLD DEPTOR TTC12 ECHDC3 ENTPD5 LARP6 IFT57 AMACR PCK1 CLPP MLX ZNF629
ZNF768 HNMT MLXIP GPS2 MYH14 PRKAB2 KIAA1671 FAM168A BAIAP2L1 CBFA2T2 PLEK2 RAB11FIP4 CDS1 ACOT11 NEK3 COG1 WASH6P DDAH1 PXMP4 ALDH1A2 MANSC1 RALGAPA2 XIRP2 SLC27A2 ANKS4B
DHRS11 PFKFB2 ACP6 KDM4C RBKS CBR4 RILP BKGD HSD17B2 CADPS CNNM4 ACAA2 PLBD1 PCCB HEPH EPN2 ARHGAP39 PARP4 NDUFA13 CNOT4 DTYMK ARL6IP4 TUFT1 STBD1 CUX1
ATP1A1 KLF5 EHHADH

Gene set: Colon C125-PM PDB:200064 C125-PM CRC65
